male
Caenorhabditis remanei, WormBase anatomy annotations

Gonochoristic organism that can produce male gametes.

Identifier: WBbt:0007850
Parent terms: is a organism

Genes expressed here (2):
- Cre-fog-3: WBPaper00004832
- Cre-spe-44: WBPaper00041071
